adra1d
Homo sapiens, Harmonizome dataset GeneRIF Biological Term Annotations

adrenoceptor alpha 1D. Alpha-1-adrenergic receptors (alpha-1-ARs) are members of the G protein-coupled receptor superfamily. They activate mitogenic responses and regulate growth and proliferation of many cells. There are 3 alpha-1-AR subtypes: alpha-1A, -1B and -1D, all of which signal through the Gq/11 family of G-proteins and different subtypes show different patterns of activation. This gene encodes alpha-1D-adrenergic receptor. Similar to alpha-1B-adrenergic receptor gene, this gene comprises 2 exons and a single intron that interrupts the coding region. [provided by RefSeq, Jul 2008] (NCBI Entrez Gene Database, 146)

Set type: biological term
Association: gene-biological term associations from literature-supported statements describing functions of genes
Measurement: association by literature curation

Genes (3):
ABCB1 ADRA1D KCNH2
